Organism: Homo sapiens
Source: DSigDB
Evidence: PubChem bioassay activity

Targets (1):
- KAT2A (lysine acetyltransferase 2A): Potency 28.1838 uM

Compound: hyperforin
